# negative regulation of interleukin-1-mediated signaling pathway

Organism: Xenopus laevis
Source: Gene Ontology annotations
Aspect: biological process
Evidence codes: IEA electronic annotation

Any process that stops, prevents or reduces the frequency, rate or extent of interleukin-1-mediated signaling pathway.

Genes annotated directly (1):
- otud4.S (OTU deubiquitinase 4 S homeolog): acts upstream of or within, IEA

Identifier: GO:2000660
Synonyms: negative regulation of IL-1-mediated signaling pathway; negative regulation of interleukin-1-mediated signalling pathway
Parent terms: is a negative regulation of cytokine-mediated signaling pathway; is a regulation of interleukin-1-mediated signaling pathway
Regulates: negatively regulates interleukin-1-mediated signaling pathway
